Organism: Xenopus tropicalis
Source: Gene Ontology annotations
Aspect: molecular function
Evidence codes: IBA biological aspect of ancestor

Genes annotated directly (1):
- nat10 (N-acetyltransferase 10 (GCN5-related)): enables, IBA

GO term: tRNA cytidine N4-acetyltransferase activity
Catalysis of the reaction: a cytidine in tRNA + acetyl-CoA + ATP + H2O = ADP + an N4-acetylcytidine in tRNA + CoA + H+ + phosphate.
Identifier: GO:0051392
Synonyms: tRNA N4-acetyltransferase activity
Parent terms: is a N-acetyltransferase activity; is a catalytic activity, acting on a tRNA
